ash1 (absent, small, or homeotic discs 1) (part 1 of 3)
Drosophila melanogaster, GTRD 18.06

Method: at least one ChIP-seq meta-cluster of the factor in the promoter, -1000 to +100 bp from the transcription start site

Bound genes (8694):
128up 14-3-3epsilon 14-3-3zeta 140up 4E-T 5PtaseI 7SLRNA:CR42652 a a10 a6 Aasdh Aatf aay ab Abca3 ABCB7 Abcd1 Abcd3 abd-A Abd-B Abi Abl Abp1 abs Ac76E
Ac78C Acadvl Acat1 Acat2 Acbp1 Acbp2 ACC AcCoAS Ace Acer Acf achi Ack Ack-like Acn ACOX1 Acox3 Acox57D-p Acph-1 acs Acsf2 Acsl Acsx1R Acsx2 Acsx4
Act42A Act57B Act5C Actbeta Actn Actn3 ACXD Acyp2 Ada Ada2a Ada2b Ada3 Adar Adat1 Adck1 Adck5 ADD1 Adf1 Adgf-A Adgf-A2 Adh Adhr Adi1 AdipoR Adk2
Adk3 adp Adsl Adss Aduk Ae2 Aef1 Afg3l2 aft Afti AGBE AgmNAT ago AGO1 AGO2 Agpat1 Agpat2 Agpat3 Agpat4 Agps agt Ahcy AhcyL1 AhcyL2 AIF
AIMP1 AIMP2 AIMP3 ais Ak2 Ak3 Ak6 Akap200 AkhR akirin Akr1B Akt Aladin AlaRS AlaRS-m Alas alc Ald1 Aldh Aldh-III Aldh7A1 Alg-2 Alg1 Alg10 Alg11
Alg12 Alg13 Alg14 Alg2 Alg3 Alg7 Alg9 Alh alien ALiX AlkB Alms1a Alp1 Alp12 Alp4 alph alpha-Cat alpha-Catr alpha-Est1 alpha-Est10 alpha-Est2 alpha-Est3 alpha-Est4 alpha-Est7 alpha-Est8
alpha-Est9 alpha-Man-Ia alpha-Man-Ib alpha-Man-IIa alpha-Man-IIb alpha-PheRS alpha-Spec alpha4GT1 alphaCOP alphaKap4 alphaSnap alphaTub84B alphaTub84D alphaTub85E Alr Als2 alt Amacr amn amon AMPdeam Amph AMPKalpha amrt Amun
amx Amyrel ana ana1 ana2 ana3 Ance Ance-5 anchor angel Ank Ank2 Ankle2 Ankrd49 anne anox Anp Ant2 Antp AnxB10 AnxB11 AnxB9 aop aos Aos1
AOX1 AOX3 ap AP-1-2beta AP-1gamma AP-1mu AP-1sigma AP-2alpha AP-2mu AP-2sigma Apc APC10 Apc2 ApepP aph-1 aPKC Apl Aplip1 apolpp Apoltp app APP-BP1 Appl Aprt Aps
apt Apt1 Aptx AQP aralar1 Arc1 Arc2 Arc42 Archease Arf1 Arf4 Arf6 ArfGAP1 ArfGAP3 Arfip Arfrp1 Argk1 Argk2 Arglu1 Argp ArgRS ArgRS-m ari-1 ari-2 Arl1
Arl2 Arl4 Arl5 Arl6IP1 Arl8 arm armi Arms Arp1 Arp10 Arp2 Arp3 Arp5 Arp53D Arp8 Arpc1 Arpc2 Arpc3A Arpc3B Arpc4 Arpc5 arr Ars2 Art1 Art3
Art4 Art7 Art8 Arts aru Arv1 arx Asap Asator Asciz asf1 ash1 ash2 Ask1 asl AsnRS AsnRS-m AsnS asp Asph ASPP AspRS AspRS-m asrij asRNA:ASTR
asRNA:bsAS asRNA:CR11538 asRNA:CR17025 asRNA:CR31514 asRNA:CR42254 asRNA:CR42547 asRNA:CR42871 asRNA:CR43243 asRNA:CR43257 asRNA:CR43425 asRNA:CR43463 asRNA:CR43465 asRNA:CR43466 asRNA:CR43467 asRNA:CR43469 asRNA:CR43470 asRNA:CR43481 asRNA:CR43609 asRNA:CR43629 asRNA:CR43730 asRNA:CR43786 asRNA:CR43809 asRNA:CR43824 asRNA:CR43833 asRNA:CR43864
asRNA:CR43889 asRNA:CR43891 asRNA:CR43898 asRNA:CR43916 asRNA:CR43933 asRNA:CR43936 asRNA:CR43957 asRNA:CR43959 asRNA:CR43964 asRNA:CR43981 asRNA:CR44019 asRNA:CR44029 asRNA:CR44030 asRNA:CR44031 asRNA:CR44053 asRNA:CR44067 asRNA:CR44093 asRNA:CR44095 asRNA:CR44107 asRNA:CR44114 asRNA:CR44124 asRNA:CR44160 asRNA:CR44168 asRNA:CR44169 asRNA:CR44179
asRNA:CR44291 asRNA:CR44293 asRNA:CR44321 asRNA:CR44340 asRNA:CR44367 asRNA:CR44368 asRNA:CR44372 asRNA:CR44375 asRNA:CR44381 asRNA:CR44386 asRNA:CR44390 asRNA:CR44429 asRNA:CR44431 asRNA:CR44512 asRNA:CR44653 asRNA:CR44690 asRNA:CR44703 asRNA:CR44724 asRNA:CR44793 asRNA:CR44807 asRNA:CR44843 asRNA:CR44850 asRNA:CR44866 asRNA:CR44960 asRNA:CR44962
asRNA:CR44972 asRNA:CR44976 asRNA:CR44982 asRNA:CR44987 asRNA:CR44989 asRNA:CR44992 asRNA:CR44996 asRNA:CR45001 asRNA:CR45008 asRNA:CR45009 asRNA:CR45016 asRNA:CR45028 asRNA:CR45108 asRNA:CR45124 asRNA:CR45131 asRNA:CR45132 asRNA:CR45134 asRNA:CR45135 asRNA:CR45139 asRNA:CR45142 asRNA:CR45162 asRNA:CR45164 asRNA:CR45175 asRNA:CR45264 asRNA:CR45281
asRNA:CR45371 asRNA:CR45396 asRNA:CR45479 asRNA:CR45481 asRNA:CR45485 asRNA:CR45518 asRNA:CR45525 asRNA:CR45612 asRNA:CR45620 asRNA:CR45623 asRNA:CR45663 asRNA:CR45714 asRNA:CR45778 asRNA:CR45806 asRNA:CR45828 asRNA:CR45865 asRNA:CR45868 asRNA:CR45873 asRNA:CR45874 asRNA:CR45891 asRNA:CR45895 asRNA:CR45907 asRNA:CR45912 asRNA:CR45925 asRNA:CR45928
asRNA:CR45929 asRNA:CR45969 asRNA:CR45999 asRNA:CR46005 asRNA:CR46029 asRNA:CR46044 asRNA:CR46048 asRNA:CR46055 asRNA:CR46070 asRNA:CR46081 asRNA:CR46082 asRNA:CR46093 asRNA:CR46104 asRNA:CR46105 asRNA:CR46107 asRNA:CR46145 asRNA:CR46255 asRNA:CR46262 asRNA:CR46263 ast AstA-R1 AstC asun Asx Atac1
Atac2 Atac3 Atat ATbp Ate1 Atet Atf3 Atf6 Atg1 Atg12 Atg13 Atg14 Atg16 Atg17 Atg18a Atg18b Atg2 Atg3 Atg4a Atg4b Atg5 Atg6 Atg7 Atg8a Atg9
ath atl atms atos Atox1 ATP6AP2 ATP7 ATP8A ATP8B Atpalpha ATPCL ATPsynB ATPsynbeta ATPsynC ATPsynCF6 ATPsynD ATPsyndelta ATPsynE ATPsynF ATPsynG ATPsyngamma ATPsynO Atu Atx2 Atxn7
aub aurA aurB aus aux ave Aven awd axed Axn axo Axs Axud1 az2 B-H1 B-H2 B4 B52 bab2 babo Bacc baf bai Baldspot ball
bam Bap111 Bap170 Bap55 Bap60 barc bark barr baz bbc bbg BBIP1 BBS1 bbx bc10 BCAS2 Bcat bcd bchs BckdhA BckdhB BCL7-like bcn92 Bcs1 Bdbt
bdg Bdp1 bdwf be BEAF-32 beag beat-Ia beat-Ib beat-IIb beat-IIIc beg bel Bem46 ben bero Best1 Bet1 Bet3 Bet5 beta'COP beta-Man beta-PheRS beta-Spec beta3GalTII beta4GalNAcTA
beta4GalNAcTB beta4GalT7 betaCOP betaggt-I betaGlu betaTub56D betaTub97EF Bgb bgcn bgm BHD Bhmt bi BI-1 bic BicD Bicra bif BigH1 bigmax Bin1 bin3 bip1 bisc Bka
blanks Blm Blos1 Blos2 Blos3 Blos4 blot blow blp blw Bmcp bmm BNIP3 bnl boca bocks BOD1 Boh2 boi bol BomS1 bon bonsai Boot bora
BORCS5 BORCS6 BORCS7 borr botv bowl BoYb br Br140 brat Brca2 Brd7-9 Brd8 Bre1 Brf brk brm Brms1 brn Bro Brr2 bru2 Bruce brun brv3
BRWD3 brwl bs bsd bsf Bsg bsk BTBD9 BtbVII btd BthD Btk btn Btnd btz Bub1 Bub3 BubR1 Buffy bug Bug22 BuGZ Bulli bun bur
bves bwa Bx Bx42 by bys c(2)M c(3)G c11.1 c12.1 c12.2 C15 C1GalTA C3G ca Ca-alpha1T CaBP1 cac cact cactin cad Cad86C Cad87A Cadps Caf1-105
Caf1-180 Caf1-55 cag CAH2 CAH3 CAH7 CAHbeta cal1 CalpA CalpB Calr Cals caly Cam CaMKI CaMKII Camp cana CanB2 Cand1 CAP Cap-D2 Cap-D3 Cap-G Cap-H2
Caper Capr caps capt capu car CASK casp Cat CatB cathD Catsup caup cav caz cbc Cbl Cbp20 Cbp80 Cbs cbt Ccdc114 CCDC53 Ccdc58 Ccdc85
CCHa1-R CCHa2 Cchl CCKLR-17D3 Ccm3 Ccs CCT1 CCT2 CCT3 CCT4 CCT5 CCT6 CCT7 CCT8 Ccz1 CD98hc Cda5 CDase Cdc14 Cdc16 Cdc27 Cdc2rk Cdc37 Cdc42 Cdc45
Cdc5 Cdc50 Cdc6 Cdc7 Cdep CdGAPr cdi cDIP Cdk1 Cdk12 Cdk2 CDK2AP1 Cdk4 Cdk5 Cdk5alpha Cdk7 Cdk8 Cdk9 cdm Cds Cec-Psi1 CecA1 CecB CecC Ced-12
ced-6 Cen CenB1A CenG1A Cenp-C Cep135 Cep164 Cep89 Cep97 cer Cerk cert cerv Cf2 Cfp1 Cftr cg CG10011 CG10026 CG10038 CG10053 CG10055 CG10068 CG10077 CG10089
CG10098 CG10126 CG10137 CG10139 CG10147 CG10151 CG10165 CG10171 CG10177 CG10185 CG10194 CG10195 CG10209 CG10214 CG10222 CG10232 CG1024 CG10254 CG10257 CG10265 CG10274 CG10283 CG10286 CG10321 CG10324
CG10332 CG10333 CG10336 CG10337 CG10338 CG10340 CG10341 CG10343 CG10344 CG10347 CG10348 CG10353 CG10365 CG10366 CG10375 CG10376 CG10383 CG10395 CG10405 CG10413 CG10417 CG10418 CG10428 CG10431 CG10433
CG10435 CG10444 CG10445 CG10462 CG10465 CG10466 CG10467 CG10470 CG10492 CG10494 CG10512 CG10516 CG10527 CG10543 CG10555 CG10561 CG10565 CG10576 CG10581 CG10584 CG10600 CG10602 CG10616 CG10621 CG10628
CG10631 CG10638 CG10646 CG10660 CG10669 CG10674 CG10681 CG10731 CG10737 CG10738 CG1074 CG10747 CG10764 CG1077 CG10802 CG10803 CG10804 CG10809 CG10834 CG10853 CG10859 CG10863 CG10864 CG10866 CG10874
CG10898 CG10903 CG10904 CG10907 CG10914 CG10916 CG1092 CG10927 CG10931 CG10939 CG10947 CG10948 CG10949 CG10959 CG10962 CG10973 CG10979 CG10984 CG11007 CG1103 CG11030 CG11035 CG11044 CG1105 CG11050
CG11052 CG11076 CG11089 CG11095 CG11109 CG11110 CG11122 CG11123 CG11125 CG11127 CG11134 CG11141 CG11149 CG11151 CG1116 CG11164 CG11168 CG11170 CG11178 CG11180 CG11200 CG11247 CG11248 CG11257 CG11263
CG11267 CG11279 CG11307 CG11309 CG11333 CG11334 CG11342 CG11357 CG11360 CG11362 CG11367 CG11396 CG11398 CG11400 CG11403 CG11409 CG11413 CG11414 CG1142 CG11436 CG11444 CG11454 CG11456 CG1146 CG11474
CG11504 CG11523 CG11537 CG11555 CG11560 CG11562 CG11563 CG11570 CG11583 CG11586 CG11590 CG11593 CG11594 CG11596 CG11597 CG11601 CG11608 CG1161 CG11617 CG11638 CG11655 CG11658 CG11674 CG11679 CG11686
CG11695 CG11696 CG11699 CG11700 CG11710 CG11714 CG1172 CG11722 CG11723 CG11737 CG11755 CG11756 CG11771 CG11777 CG11779 CG11788 CG11790 CG11791 CG11807 CG11808 CG11811 CG11815 CG11825 CG11828 CG11837
CG11839 CG11857 CG11858 CG11882 CG11883 CG11885 CG11892 CG11899 CG11902 CG11906 CG11920 CG11927 CG11961 CG11964 CG11970 CG11975 CG11980 CG11983 CG11986 CG11999 CG12010 CG12012 CG12016 CG12024 CG12025
CG12054 CG12056 CG12065 CG12075 CG1208 CG12081 CG12084 CG12091 CG12093 CG12096 CG12099 CG12104 CG12106 CG12107 CG12112 CG12118 CG12121 CG12123 CG12128 CG12129 CG12134 CG12155 CG12159 CG12170 CG12171
CG12177 CG12182 CG12194 CG12204 CG12213 CG12219 CG12236 CG12237 CG12241 CG12253 CG12259 CG1227 CG12279 CG12288 CG12290 CG12299 CG12301 CG12316 CG12320 CG12321 CG12325 CG1233 CG12341 CG12343 CG1236
CG12375 CG12379 CG12384 CG1239 CG12391 CG12395 CG12398 CG12402 CG1246 CG12499 CG12520 CG12535 CG12541 CG12547 CG12560 CG12567 CG12576 CG12581 CG12594 CG12608 CG12617 CG12643 CG1265 CG12655 CG12659
CG12698 CG12702 CG1271 CG12713 CG12725 CG12728 CG12730 CG12744 CG12746 CG1275 CG12766 CG12768 CG12783 CG12795 CG12811 CG12818 CG12848 CG12849 CG12851 CG12862 CG12863 CG12868 CG12877 CG12883 CG12895
CG12896 CG12909 CG12920 CG12929 CG12935 CG12942 CG12945 CG12948 CG12974 CG12986 CG12991 CG13001 CG13002 CG13004 CG13005 CG13014 CG13016 CG13018 CG13029 CG13032 CG13045 CG13066 CG1307 CG13073 CG13077
CG13078 CG13084 CG13085 CG13086 CG13088 CG1309 CG13096 CG13097 CG13116 CG13117 CG13123 CG13124 CG13126 CG13148 CG13151 CG1316 CG1317 CG13175 CG13177 CG13185 CG13192 CG13197 CG13204 CG13216 CG13220
CG13248 CG13250 CG13252 CG13284 CG13293 CG13295 CG13312 CG13315 CG13319 CG13321 CG13326 CG13334 CG13339 CG13344 CG13364 CG13365 CG13373 CG13380 CG13384 CG13386 CG13390 CG13392 CG13398 CG13430 CG1344
CG13445 CG13484 CG13501 CG13506 CG13531 CG1354 CG13551 CG13559 CG13560 CG13575 CG13585 CG13599 CG1360 CG13601 CG13603 CG13605 CG13609 CG13615 CG13623 CG13625 CG13630 CG13631 CG13654 CG13667 CG13671
CG13689 CG13690 CG13692 CG13698 CG13707 CG1371 CG13742 CG13748 CG13751 CG13760 CG13766 CG13771 CG13775 CG13784 CG13795 CG13806 CG13807 CG13810 CG13829 CG13850 CG13868 CG13876 CG13877 CG13887 CG13893
CG13895 CG13896 CG13901 CG13907 CG13912 CG13917 CG13919 CG13921 CG13926 CG13933 CG13937 CG13949 CG13954 CG13955 CG13970 CG13982 CG13994 CG14005 CG14036 CG14043 CG14053 CG1407 CG14073 CG14074 CG14079
CG14085 CG14100 CG14102 CG14104 CG14130 CG14135 CG1416 CG14174 CG1418 CG14182 CG14194 CG14196 CG14200 CG14207 CG14210 CG14220 CG14223 CG14227 CG14229 CG14230 CG14232 CG14244 CG14252 CG14253 CG14270
CG14273 CG14275 CG14285 CG14286 CG14292 CG14309 CG14312 CG14314 CG14322 CG14339 CG14341 CG14352 CG1440 CG14400 CG14401 CG14408 CG14411 CG14414 CG14434 CG14435 CG14440 CG14441 CG14442 CG14443 CG14450
CG14451 CG14464 CG14478 CG14480 CG14483 CG14502 CG14511 CG14515 CG14518 CG14543 CG14545 CG14561 CG14562 CG14567 CG14573 CG14605 CG14609 CG14610 CG14613 CG14618 CG14621 CG14629 CG1463 CG14630 CG14636
CG14641 CG14642 CG14646 CG14647 CG14650 CG14657 CG14664 CG14667 CG14671 CG14676 CG1468 CG14683 CG14693 CG14696 CG14710 CG14711 CG14712 CG14715 CG14721 CG14722 CG14757 CG14762 CG14764 CG14767 CG14777
CG14778 CG14795 CG14803 CG14805 CG14810 CG14817 CG14818 CG14829 CG14834 CG14855 CG14856 CG14857 CG1486 CG14860 CG14864 CG14879 CG14881 CG14882 CG14883 CG14903 CG14907 CG1492 CG14933 CG14965 CG14966
CG14968 CG14969 CG14971 CG14982 CG14985 CG14990 CG14995 CG15011 CG15012 CG15014 CG15019 CG15025 CG15027 CG15073 CG15082 CG15083 CG15084 CG15093 CG15096 CG15097 CG15098 CG15099 CG15107 CG15111 CG15117
CG15118 CG15120 CG15127 CG1513 CG15141 CG15160 CG15208 CG15209 CG15211 CG15213 CG1523 CG15237 CG15255 CG15279 CG1529 CG15308 CG15317 CG1532 CG15347 CG15356 CG15362 CG15365 CG15375 CG15386 CG15387
CG15390 CG15399 CG15404 CG1542 CG15432 CG15435 CG15439 CG1544 CG15443 CG15445 CG15456 CG15465 CG15484 CG15506 CG15514 CG15517 CG15525 CG15528 CG15530 CG15533 CG15535 CG15536 CG15543 CG15561 CG15599
CG15601 CG15611 CG15629 CG15643 CG15653 CG15695 CG15701 CG15706 CG1571 CG15715 CG15717 CG1572 CG15739 CG15740 CG15742 CG15743 CG15747 CG1575 CG15760 CG15767 CG15771 CG1578 CG15784 CG15812 CG15814
CG1582 CG15820 CG15824 CG15861 CG15877 CG15879 CG15891 CG15908 CG15912 CG15914 CG15916 CG15922 CG15923 CG15930 CG1598 CG1602 CG1607 CG1620 CG1622 CG1628 CG1632 CG1635 CG1636 CG1637 CG1640
CG1647 CG1648 CG1662 CG1663 CG16700 CG1671 CG16710 CG16711 CG16713 CG16717 CG16721 CG16734 CG16736 CG1674 CG16753 CG16758 CG1677 CG16787 CG16790 CG16812 CG16852 CG16863 CG16865 CG16868 CG16888
CG16890 CG16896 CG16903 CG16935 CG1695 CG16952 CG16953 CG16965 CG16972 CG16974 CG16985 CG16986 CG16989 CG17002 CG17019 CG17029 CG1703 CG17059 CG17065 CG17068 CG17078 CG17109 CG17110 CG17124 CG17127
CG17129 CG17141 CG17145 CG17162 CG17163 CG17168 CG17186 CG17187 CG17202 CG17207 CG17219 CG17221 CG17224 CG17230 CG17233 CG17249 CG17260 CG17261 CG17264 CG17266 CG17271 CG17272 CG17292 CG17294 CG17321
CG17327 CG17328 CG17343 CG17359 CG17361 CG17364 CG1737 CG1738 CG17385 CG17486 CG17490 CG17493 CG1750 CG17508 CG17528 CG17544 CG17562 CG17568 CG17570 CG17574 CG17593 CG17597 CG17598 CG17600 CG17612
CG17625 CG1764 CG17646 CG17648 CG17650 CG17652 CG17658 CG17660 CG17681 CG17683 CG17712 CG17721 CG17726 CG17734 CG17746 CG17754 CG17768 CG17776 CG17778 CG17806 CG17807 CG17816 CG17834 CG17841 CG1785
CG17855 CG17883 CG1789 CG17896 CG1792 CG17928 CG17977 CG17982 CG17985 CG18004 CG1801 CG18011 CG18048 CG18081 CG18094 CG1812 CG18130 CG18135 CG18170 CG18178 CG18213 CG1824 CG18249 CG18259 CG18262
CG18273 CG18278 CG18281 CG18324 CG18343 CG1835 CG18371 CG1840 CG18418 CG18428 CG1847 CG18476 CG18508 CG18528 CG18549 CG18557 CG18563 CG18586 CG18596 CG18599 CG18622 CG18659 CG18661 CG18731 CG18747
CG18749 CG18764 CG18766 CG18809 CG18870 CG1888 CG1896 CG1902 CG1907 CG1910 CG1927 CG1941 CG1943 CG1946 CG1951 CG1965 CG1971 CG1983 CG1998 CG2003 CG2004 CG2006 CG2017 CG2021 CG2059
CG2061 CG2063 CG2065 CG2076 CG2082 CG2100 CG2116 CG2124 CG2126 CG2129 CG2147 CG2162 CG2182 CG2186 CG2200 CG2201 CG2202 CG2211 CG2217 CG2218 CG2224 CG2225 CG2246 CG2247 CG2258
CG2260 CG2310 CG2321 CG2493 CG2519 CG2533 CG2540 CG2604 CG2608 CG2611 CG2614 CG2617 CG2641 CG2656 CG2685 CG2691 CG2694 CG2698 CG2701 CG2712 CG2736 CG2747 CG2765 CG2767 CG2790
CG2794 CG2811 CG2818 CG2852 CG2875 CG2887 CG2889 CG2906 CG2909 CG2921 CG2924 CG2926 CG2930 CG2931 CG2938 CG2972 CG2991 CG2993 CG30001 CG30010 CG30015 CG30016 CG30020 CG30022 CG30026
CG30043 CG30046 CG30059 CG30065 CG30076 CG3008 CG3009 CG30091 CG30094 CG30096 CG30099 CG30100 CG30103 CG30105 CG30108 CG30109 CG30120 CG30122 CG30156 CG30159 CG30161 CG30183 CG30187 CG3021 CG30269
CG30273 CG30281 CG30283 CG30289 CG30291 CG3032 CG30324 CG30338 CG30344 CG30345 CG30349 CG30357 CG3036 CG30373 CG30377 CG30379 CG3038 CG30380 CG30383 CG30389 CG30392 CG30394 CG30395 CG3040 CG30403
CG30414 CG30423 CG30427 CG30428 CG30440 CG3045 CG30466 CG30467 CG30484 CG30491 CG30496 CG30503 CG3061 CG3065 CG3071 CG3085 CG3091 CG31021 CG31029 CG31036 CG31038 CG3104 CG31041 CG31064 CG3107
CG31075 CG31098 CG31100 CG31109 CG31111 CG31122 CG31125 CG31126 CG31140 CG31141 CG31142 CG31145 CG31156 CG31174 CG31176 CG31195 CG31211 CG31220 CG31223 CG31224 CG31229 CG31249 CG31251 CG31259 CG31278
CG31279 CG31287 CG31301 CG31337 CG31342 CG31344 CG31360 CG31365 CG31368 CG31381 CG31388 CG31431 CG31441 CG31457 CG31460 CG3149 CG31493 CG31495 CG31510 CG31516 CG31522 CG31523 CG31538 CG31548 CG31549
CG31550 CG3156 CG31601 CG31612 CG31626 CG3163 CG31633 CG31635 CG31636 CG31637 CG31638 CG3165 CG31650 CG31673 CG31674 CG31678 CG31688 CG31689 CG31705 CG31710 CG31715 CG31717 CG31729 CG31735 CG31743
CG31751 CG31759 CG3176 CG31776 CG31777 CG31778 CG31789 CG31793 CG31798 CG31800 CG31808 CG31809 CG31810 CG31821 CG3184 CG31855 CG31875 CG31886 CG31898 CG31908 CG31915 CG31917 CG31922 CG31928 CG31937
CG31955 CG31957 CG31974 CG3198 CG31997 CG31998 CG31999 CG32017 CG32022 CG32024 CG32032 CG32061 CG32066 CG32069 CG32075 CG32091 CG32095 CG32099 CG32100 CG32104 CG32107 CG32109 CG32112 CG32115 CG32147
CG32161 CG32163 CG32176 CG32195 CG32196 CG32202 CG32221 CG3223 CG3224 CG32243 CG32249 CG3225 CG3226 CG32262 CG32263 CG32264 CG32267 CG32276 CG32278 CG32280 CG32281 CG32301 CG32313 CG32318 CG32320
CG32344 CG32365 CG32369 CG32373 CG32407 CG32409 CG32425 CG32428 CG32436 CG32440 CG32448 CG32452 CG32473 CG32483 CG32485 CG32486 CG32512 CG3253 CG32533 CG32536 CG32537 CG32547 CG32554 CG32573 CG32576
CG32579 CG32590 CG32599 CG32625 CG32638 CG32639 CG32640 CG32645 CG32647 CG32679 CG32687 CG32695 CG32700 CG32706 CG32708 CG32720 CG32756 CG32767 CG3277 CG32772 CG32795 CG32801 CG32808 CG3281 CG32812
CG32813 CG32814 CG32816 CG32832 CG32856 CG3294 CG32982 CG3301 CG33012 CG33017 CG33062 CG3308 CG33080 CG3309 CG33090 CG33093 CG33095 CG33096 CG33107 CG33108 CG33111 CG33116 CG33120 CG33144 CG33155
CG33158 CG33169 CG33170 CG33172 CG33177 CG33203 CG33217 CG33226 CG33228 CG33229 CG33230 CG33272 CG33281 CG33298 CG33303 CG33307 CG33331 CG33332 CG3335 CG3337 CG3342 CG33453 CG33460 CG33463 CG33465
CG33474 CG3348 CG33493 CG33494 CG33506 CG33514 CG33523 CG3356 CG3358 CG33626 CG33632 CG33635 CG33647 CG33672 CG33679 CG3368 CG33695 CG33722 CG3376 CG33774 CG33775 CG33791 CG33792 CG3386 CG33914
CG33932 CG33941 CG33946 CG33947 CG33964 CG33969 CG33981 CG33995 CG34001 CG34005 CG34007 CG34012 CG34015 CG3402 CG34021 CG34033 CG34039 CG34054 CG3407 CG3408 CG34112 CG34116 CG34117 CG34125 CG34126
CG34132 CG34133 CG34136 CG34140 CG34149 CG34150 CG34159 CG34163 CG34164 CG34174 CG34179 CG34183 CG34194 CG34195 CG34198 CG34199 CG3420 CG34200 CG34203 CG34210 CG34213 CG34220 CG34228 CG34229 CG34231
CG34242 CG34250 CG34253 CG34263 CG34284 CG34288 CG34290 CG34293 CG34299 CG3430 CG34308 CG34310 CG34313 CG34315 CG34316 CG34323 CG34331 CG34334 CG3434 CG34345 CG34348 CG34353 CG34355 CG3436 CG3437
CG34370 CG34376 CG34386 CG34396 CG34404 CG34408 CG34409 CG34417 CG34423 CG34434 CG34436 CG34437 CG34447 CG34457 CG34459 CG3448 CG3500 CG3505 CG3511 CG3520 CG3527 CG3529 CG3534 CG3548 CG3552
CG3556 CG3558 CG3566 CG3587 CG3589 CG3594 CG3603 CG3609 CG3618 CG3625 CG3626 CG3631 CG3632 CG3634 CG3635 CG3638 CG3651 CG3652 CG3662 CG3663 CG3698 CG3702 CG3704 CG3719 CG3726
CG3732 CG3735 CG3740 CG3744 CG3760 CG3764 CG3770 CG3776 CG3777 CG3788 CG3792 CG3793 CG3803 CG3808 CG3815 CG3817 CG3829 CG3847 CG3857 CG3860 CG3862 CG3894 CG3902 CG3907 CG3909
CG3918 CG3919 CG3939 CG3961 CG3984 CG4004 CG40045 CG40191 CG4022 CG40228 CG4025 CG4036 CG4041 CG4042 CG4045 CG40472 CG40485 CG4049 CG4069 CG4074 CG4080 CG4098 CG4101 CG41099 CG41128
CG4119 CG41378 CG4151 CG4174 CG4186 CG4199 CG4210 CG42232 CG42233 CG42238 CG42239 CG42240 CG42245 CG42258 CG42260 CG42268 CG42269 CG42271 CG4230 CG42304 CG42306 CG42307 CG42324 CG42326 CG42327
CG42331 CG42336 CG42340 CG42342 CG42353 CG42360 CG42361 CG42362 CG42363 CG42365 CG42369 CG42371 CG42372 CG42374 CG42375 CG42376 CG42379 CG4238 CG42380 CG42381 CG42382 CG4239 CG42391 CG42394 CG42445
CG42455 CG42486 CG42488 CG42495 CG42496 CG42497 CG4250 CG42507 CG42512 CG42516 CG42518 CG42524 CG42526 CG42534 CG42535 CG42536 CG42538 CG42542 CG42553 CG42554 CG42556 CG42557 CG42558 CG42561 CG42564
CG42565 CG42566 CG42568 CG42588 CG4259 CG42613 CG42637 CG42656 CG42658 CG42663 CG4267 CG42671 CG42673 CG42674 CG42675 CG42676 CG42680 CG4269 CG42694 CG42697 CG42699 CG42709 CG42711 CG42714 CG42717
CG42724 CG42726 CG42727 CG42740 CG42747 CG4278 CG42788 CG42806 CG4281 CG42810 CG42813 CG42815 CG4282 CG42832 CG42833 CG42837 CG42846 CG4287 CG4291 CG4293 CG4294 CG4297 CG4301 CG43051 CG43052
CG43062 CG43066 CG43072 CG43078 CG43088 CG43102 CG43103 CG43124 CG4313 CG43131 CG43155 CG43163 CG43165 CG4318 CG43190 CG43191 CG43210 CG43218 CG43229 CG43245 CG43248 CG43273 CG43291 CG43293 CG43295
CG43316 CG43317 CG4332 CG43322 CG43333 CG43336 CG43341 CG43342 CG43345 CG43346 CG43348 CG43367 CG4338 CG43389 CG43402 CG4360 CG4364 CG43658 CG43693 CG43736 CG43737 CG43739 CG43783 CG43784 CG43795
CG43796 CG43844 CG43867 CG43886 CG4390 CG43954 CG44000 CG44001 CG44002 CG44004 CG44008 CG44014 CG4404 CG44040 CG44088 CG44139 CG44194 CG4424 CG44242 CG44249 CG44286 CG44303 CG44325 CG4440 CG44428
CG44438 CG4452 CG44532 CG4455 CG4459 CG4476 CG44774 CG44836 CG44837 CG44838 CG4496 CG4497 CG4502 CG45049 CG45060 CG45069 CG45079 CG45085 CG45086 CG45087 CG45088 CG45089 CG45092 CG45099 CG45100
CG45101 CG4511 CG45218 CG4537 CG45428 CG4553 CG4554 CG4558 CG4565 CG4570 CG4572 CG4586 CG4592 CG4593 CG4596 CG4598 CG4610 CG4611 CG4612 CG4615 CG4617 CG4619 CG4622 CG4627 CG46280
CG46281 CG4629 CG46303 CG46306 CG46307 CG46309 CG46310 CG46311 CG46312 CG46314 CG46315 CG46319 CG46320 CG46321 CG46339 CG4645 CG4646 CG4658 CG4676 CG4678 CG4679 CG4686 CG4707 CG4709 CG4730
CG4733 CG4743 CG4751 CG4766 CG4768 CG4781 CG4789 CG4793 CG4806 CG4820 CG4822 CG4829 CG4842 CG4853 CG4854 CG4860 CG4866 CG4872 CG4880 CG4882 CG4884 CG4887 CG4896 CG4911 CG4927
CG4935 CG4942 CG4949 CG4951 CG4953 CG4957 CG4968 CG4970 CG4972 CG4975 CG4984 CG4991 CG4995 CG5001 CG5003 CG5004 CG5013 CG5021 CG5026 CG5033 CG5039 CG5043 CG5056 CG5068 CG5080
CG5087 CG5098 CG5104 CG5112 CG5114 CG5116 CG5126 CG5131 CG5149 CG5160 CG5167 CG5174 CG5180 CG5181 CG5188 CG5191 CG5196 CG5199 CG5214 CG5235 CG5245 CG5250 CG5254 CG5262 CG5273
CG5274 CG5276 CG5281 CG5290 CG5292 CG5321 CG5323 CG5327 CG5335 CG5339 CG5346 CG5355 CG5359 CG5377 CG5381 CG5382 CG5388 CG5390 CG5399 CG5412 CG5439 CG5445 CG5446 CG5447 CG5455
